# GSK238583A

Organism: Homo sapiens
Source: Probes & Drugs

Targets (7):
- AKT2 (AKT serine/threonine kinase 2): inhibitor; biochemical pActivity 5.75
- EGFR (epidermal growth factor receptor): biochemical pActivity 6.62
- ERBB2 (erb-b2 receptor tyrosine kinase 2): biochemical pActivity 7.22
- GRK2 (G protein-coupled receptor kinase 2): inhibitor; biochemical pActivity 5.78
- MAP2K5 (mitogen-activated protein kinase kinase 5): inhibitor; biochemical pActivity 6.19
- RIOK2 (RIO kinase 2): inhibitor; biochemical pActivity 5.62
- RIPK3 (receptor interacting serine/threonine kinase 3): inhibitor; biochemical pActivity 5.65
